Organism: Rattus norvegicus
Source: Gene Ontology annotations
Aspect: biological process
Evidence codes: ISO sequence orthology; ISS sequence or structural similarity

Genes annotated directly (2):
- Gpc3 (glypican 3): acts upstream of or within, ISO | involved in, ISS
- Osr1 (odd-skipped related transcription factor 1): involved in, ISS; ISO

Further genes annotated to more specific terms (7):
Shh, Egr1, Bmp7, Pdgfb, Ptch1, Bmp2, Pdgfrb

GO term: cell proliferation involved in kidney development
The multiplication or reproduction of cells, resulting in the expansion of the population in the kidney.
Identifier: GO:0072111
Parent terms: is a cell population proliferation; part of kidney development
Child terms with annotated genes: glomerular mesangial cell proliferation (3); kidney mesenchymal cell proliferation (2); mesenchymal cell proliferation involved in ureteric bud development (2); cell proliferation involved in metanephros development (7)
